Organism: Homo sapiens
Source: Harmonizome dataset HPO Gene-Disease Associations
Set type: phenotype
Association: gene-phenotype associations by mapping disease genes to disease phenotypes
Measurement: association by data aggregation

Genes (24):
CRYAB, IRX5, FBLN5, SMAD3, B3GALT6, PRDM16, G6PC3, SMAD4, IDUA, COL1A2, CHST3, PIK3R2, CBL, DTNA, FLNA, PDSS1, LMNA, AGA, RPS6KA3, FBN2, ADAMTS10, FBN1, POLG, ELN

Gene list: mitral regurgitation
Link: http://compbio.charite.de/hpoweb/showterm?id=HP:0001653
